EPI-2416-1 (HMGB3)
Homo sapiens, Harmonizome dataset NURSA Protein Complexes

Set type: protein complex
Association: protein-protein complex associations by identification of protein in complex recovered using IP-MS
Measurement: protein complex by immuno-precipitation followed by mass spectrometry

Genes (117):
- WNT10A (Wnt family member 10A)
- METTL3 (methyltransferase 3, N6-adenosine-methyltransferase complex catalytic subunit)
- MKI67 (marker of proliferation Ki-67)
- SMARCC2 (SWI/SNF related BAF chromatin remodeling complex subunit C2)
- PTBP3 (polypyrimidine tract binding protein 3)
- ZEB1 (zinc finger E-box binding homeobox 1)
- PRRC2A (proline rich coiled-coil 2A)
- RPL14 (ribosomal protein L14)
- EXOSC10 (exosome component 10)
- DDX5 (DEAD-box helicase 5)
- GAPDH (glyceraldehyde-3-phosphate dehydrogenase)
- UBQLN1 (ubiquilin 1)
- RPL7A (ribosomal protein L7a)
- TUBB2A (tubulin beta 2A class IIa)
- FLNA (filamin A)
- RPLP2 (ribosomal protein lateral stalk subunit P2)
- NOP2 (NOP2 nucleolar protein)
- FHL3 (four and a half LIM domains 3)
- TUBB (tubulin beta class I)
- POLR1A (RNA polymerase I subunit A)
- POLDIP3 (DNA polymerase delta interacting protein 3)
- ACTG1 (actin gamma 1)
- IARS1 (isoleucyl-tRNA synthetase 1)
- DARS1 (aspartyl-tRNA synthetase 1)
- PCBP2 (poly(rC) binding protein 2)
- MTHFS (methenyltetrahydrofolate synthetase)
- EEF1A1 (eukaryotic translation elongation factor 1 alpha 1)
- CCDC85A (coiled-coil domain containing 85A)
- EPRS1 (glutamyl-prolyl-tRNA synthetase 1)
- LARS1 (leucyl-tRNA synthetase 1)
- PARD6G (par-6 family cell polarity regulator gamma)
- TOP2A (DNA topoisomerase II alpha)
- RARS1 (arginyl-tRNA synthetase 1)
- HSPA1A (heat shock protein family A (Hsp70) member 1A)
- DSP (desmoplakin)
- RPS2 (ribosomal protein S2)
- RFC2 (replication factor C subunit 2)
- RFC4 (replication factor C subunit 4)
- TUBB3 (tubulin beta 3 class III)
- HNRNPU (heterogeneous nuclear ribonucleoprotein U)
- RPL10A (ribosomal protein L10a)
- RPL7 (ribosomal protein L7)
- CDC5L (cell division cycle 5 like)
- PCBP1 (poly(rC) binding protein 1)
- HSP90AB1 (heat shock protein 90 alpha family class B member 1)
- HSPA5 (heat shock protein family A (Hsp70) member 5)
- RPLP0 (ribosomal protein lateral stalk subunit P0)
- SNX25 (sorting nexin 25)
- EBNA1BP2 (EBNA1 binding protein 2)
- MAP1B (microtubule associated protein 1B)
- RUVBL1 (RuvB like AAA ATPase 1)
- TUBA4A (tubulin alpha 4a)
- CCAR2 (cell cycle and apoptosis regulator 2)
- RBBP4 (RB binding protein 4, chromatin remodeling factor)
- LRPPRC (leucine rich pentatricopeptide repeat containing)
- TUBA1C (tubulin alpha 1c)
- CHM (CHM Rab escort protein)
- DDX21 (DExD-box helicase 21)
- ARHGEF17 (Rho guanine nucleotide exchange factor 17)
- RBM39 (RNA binding motif protein 39)
- HMGB3 (high mobility group box 3)
- RFC1 (replication factor C subunit 1)
- IGFL3 (IGF like family member 3)
- SYCE1 (synaptonemal complex central element protein 1)
- SF3B3 (splicing factor 3b subunit 3)
- KCNMB3 (potassium calcium-activated channel subfamily M regulatory beta subunit 3)
- LMNA (lamin A/C)
- DDB1 (damage specific DNA binding protein 1)
- TOP2B (DNA topoisomerase II beta)
- HSCB (HscB mitochondrial iron-sulfur cluster cochaperone)
- GALNT5 (polypeptide N-acetylgalactosaminyltransferase 5)
- RUVBL2 (RuvB like AAA ATPase 2)
- EXOSC6 (exosome component 6)
- POLR1C (RNA polymerase I and III subunit C)
- RPS8 (ribosomal protein S8)
- MATR3 (matrin 3)
- HSPA8 (heat shock protein family A (Hsp70) member 8)
- PDZRN4 (PDZ domain containing ring finger 4)
- POLR1B (RNA polymerase I subunit B)
- DSG1 (desmoglein 1)
- LYZ (lysozyme)
- PCMT1 (protein-L-isoaspartate (D-aspartate) O-methyltransferase)
- SORT1 (sortilin 1)
- CLTC (clathrin heavy chain)
- TBL3 (transducin beta like 3)
- HSPB1 (heat shock protein family B (small) member 1)
- CLCF1 (cardiotrophin like cytokine factor 1)
- RPS4X (ribosomal protein S4 X-linked)
- TUBB4B (tubulin beta 4B class IVb)
- MARS1 (methionyl-tRNA synthetase 1)
- NUMA1 (nuclear mitotic apparatus protein 1)
- SYNE2 (spectrin repeat containing nuclear envelope protein 2)
- RPL13 (ribosomal protein L13)
- RPS3A (ribosomal protein S3A)
- POLR1E (RNA polymerase I subunit E)
- JUP (junction plakoglobin)
- TARDBP (TAR DNA binding protein)
- TCOF1 (treacle ribosome biogenesis factor 1)
- SMARCB1 (SWI/SNF related BAF chromatin remodeling complex subunit B1)
- NAT10 (N-acetyltransferase 10)
- SIGLEC6 (sialic acid binding Ig like lectin 6)
- RPL8 (ribosomal protein L8)
- HNRNPR (heterogeneous nuclear ribonucleoprotein R)
- ITGA6 (integrin subunit alpha 6)
- PRPF19 (pre-mRNA processing factor 19)
- RPS3 (ribosomal protein S3)
- NPM1 (nucleophosmin 1)
- DCD (dermcidin)
- NUCLEOLIN (nucleolin multifunctional protein)
- PUM1 (pumilio RNA binding family member 1)
- ACTL6A (actin like 6A)
- RBM26 (RNA binding motif protein 26)
- MTREX (Mtr4 exosome RNA helicase)
- HDAC1 (histone deacetylase 1)
- VIM (vimentin)
- HNRNPM (heterogeneous nuclear ribonucleoprotein M)
- ASAP2 (ArfGAP with SH3 domain, ankyrin repeat and PH domain 2)
